Organism: Mus musculus
Source: Enrichr library MGI Mammalian Phenotype 2017
Set type: genes associated with a phenotype

Genes (22):
- Ntrk2 (neurotrophic tyrosine kinase, receptor, type 2)
- Lepr (leptin receptor)
- Wrn (Werner syndrome RecQ like helicase)
- Ubb (ubiquitin B)
- Sst (somatostatin)
- Pyy (peptide YY)
- Hcrt (hypocretin)
- Ghrhr (growth hormone releasing hormone receptor)
- Bbs4 (Bardet-Biedl syndrome 4)
- Cspg4 (chondroitin sulfate proteoglycan 4)
- Nhlh2 (nescient helix loop helix 2)
- Bdnf (brain derived neurotrophic factor)
- Npy6r (neuropeptide Y receptor Y6)
- Il1r1 (interleukin 1 receptor, type I)
- Il18 (interleukin 18)
- Htr2c (5-hydroxytryptamine (serotonin) receptor 2C)
- Sqstm1 (sequestosome 1)
- Ldah (lipid droplet associated hydrolase)
- Zeb1 (zinc finger E-box binding homeobox 1)
- Mecp2 (methyl CpG binding protein 2)
- Prox1 (prospero homeobox 1)
- Ank2 (ankyrin 2, brain)

Set: MP:0003212 increased susceptibility to age related obesity
